PC-14
Homo sapiens, Enrichr library DepMap WG CRISPR Screens Broad CellLines 2019

Set type: genes whose CRISPR knockout reduces the fitness of a cancer cell line
Resource: https://depmap.org/

Genes (310):
AAAS ABCG1 ABHD17A ABT1 ACOX1 ACSL3 ACTG1 ADAM11 ADAT3 ADNP ADSS2 AHCYL1 ALAD ALAS1 AMD1 AMFR ANTXRL ARHGEF7 ARID2 ARID3A ARMC5 ARMC6 ASF1B ASPM ATIC
ATP5F1A ATP5MC1 ATP5PB ATXN7L3 BIRC6 BLTP2 BRD1 BRD2 BRMS1 BTF3 C16orf86 CAD CALM2 CAMLG CASC3 CCDC106 CCS CDK4 CENPP CERS2 COA5 COA6 COG6 COP1 COX11
COX19 CPAMD8 CTU1 CWC25 CYB5A CYB5R3 DARS2 DCAF15 DCPS DCUN1D1 DDA1 DDN DDX19B DET1 DHFR2 DHX29 DLG5 DMRTA2 DNAJA1 DNAJB12 DPF2 DPH1 DPH2 DPH5 EAF1
EFR3A EGFR EIF3J ELOVL1 EMC2 EPC2 EXOC2 FAM219A FBXO11 FBXW11 FDX2 FECH FH FIS1 FKBPL FLII FLOT1 FOXL2 FPGS FRG1 FSAF1 FUBP1 GABPB1 GART GATA3
GCSH GET4 GFPT1 GGT1 GLRX3 GNB2 GNPNAT1 GOLGA2 GOLGA6L10 GPATCH1 GPHRA GPR61 GPRIN2 GRHL2 GTF2H2 GTSE1 HAO2 HMBS HS6ST1 HSD17B4 IDH3A ILK INS INTS12 ISYNA1
KCNJ4 KDM4A KEAP1 KIF20A KIF20B KIF2C KIR2DL1 KPNA6 LAIR1 LAMTOR1 LARP1 LEMD2 LENG1 LIAS LIMS1 LIN7C LINC02875 LPAR2 LST1 LTB4R2 LURAP1 MACROH2A2 MAEA MAFF MARCHF5
MARK2 MCRS1 MEMO1 METTL23 MGAT1 MICALL1 MINDY2 MMACHC MRPL23 MSRB1 MTHFD1 MTR MYO10 NAA40 NAGLU NAMPT NCOA4 NCOA5 NDUFB3 NDUFB7 NDUFS3 NEUROG3 NFE2L2 NLRP13 NRDC
NUFIP1 OGDH OXA1L PAICS PALM PDCL PDS5A PEDS1 PEX1 PEX10 PEX14 PEX2 PEX26 PEX6 PFAS PFDN4 PGGT1B PGM3 PIGB PIGH PIK3CA PKN2 PPCDC PRAMEF5 PRPF39
PUM1 PXN RAB10 RAC3 RBSN RBX1 RELA RFFL RFK RFPL4A RHEB RHOA RMND5A RPIA RPL13A RPL26L1 RPS10 RRAGC RSU1 SAMD4B SAP130 SCAF4 SEC23B SEC24C SEC31A
SENP8 SEPHS1 SGPP1 SLC18A3 SLC25A19 SLC39A10 SLC3A2 SLC4A7 SLC7A1 SMARCA4 SMARCC1 SNRPA SNRPB2 SOX10 SPAG5 SPRING1 SPTSSA SREBF1 SSB STK40 STRA13 STX4 SUCO SYNPO2L SYT15
TAF6L TAPT1 TBC1D28 TEAD1 TEAD3 TEAD4 TECR TIGD1 TIMM17A TMEM127 TMEM167A TMEM41B TMEM82 TNPO1 TNS3 TPK1 TRAF2 TRMT61A TRNAU1AP TSC22D2 TSLIG1 TUBA4A TUBB4B TWF1 TYMS
UAP1 UBA6 UBE2C UBE2F UBE2G2 UBE2S UBIAD1 UGCG UGP2 UMPS UNC5B UPF3A UQCC1 UQCC2 UQCR10 UROS USE1 UXS1 VCL VPS16 VPS26A VPS37C VPS45 VPS54 WASHC2C
WASHC3 WBP1L WWTR1 YPEL1 ZBTB45 ZFAND5 ZNF324 ZNF335 ZNF33B ZSWIM8
